SPDL
Caenorhabditis elegans, Alliance of Genome Resources curated wild-type expression

Sensory neuron of copulatory spicle in male, cilliated, open to outside at tip of spicule

Identifier: WBbt:0004966
Parent terms: is a SPD; part of copulatory spicule left

Genes expressed here (7):
- sra-1 (Serpentine receptor class alpha-1): (Nematoda Life Stage, in situ reporter) PMID:7585938
- top-1 (DNA topoisomerase 1): (Nematoda Life Stage, in situ reporter) PMID:22452997
- flp-3 (TPLGTMRF-amide): (Nematoda Life Stage, in situ reporter) PMID:34465863
- lgc-35 (Gamma-aminobutyric acid receptor subunit beta): (Nematoda Life Stage, in situ reporter) PMID:25673867
- egl-2 (Potassium voltage-gated channel protein eag): (Nematoda Life Stage, expression assay) PMID:32240955
- gpa-1 (Guanine nucleotide-binding protein alpha-1 subunit): (Nematoda Life Stage, in situ reporter) PMID:10197987; (Nematoda Life Stage, in situ reporter) PMID:33378642
- sra-6 (Serpentine receptor class alpha-6): (Nematoda Life Stage, in situ reporter) PMID:7585938
